regulation of canonical NF-kappaB signal transduction
Homo sapiens, Harmonizome dataset GO Biological Process Annotations 2025

Link: http://amigo.geneontology.org/amigo/term/GO:0043122
Set type: biological process
Association: gene-biological process associations from curated gene annotations
Measurement: association by literature curation

Genes (271):
ADIPOQ, AKAP13, ALPK1, ANKRD17, APOL3, ARRB2, ATP2C1, BCL10, BIRC2, BIRC3, BRD4, BST2, C18orf32, CACTIN, CANT1, CAPN3, CARD10, CARD11, CARD14, CARD16, CARD19, CARD8, CARD9, CASP1, CASP10,
CASP8, CAV1, CC2D1A, CCDC22, CCL19, CCL21, CCR7, CD36, CD4, CD40, CD40LG, CD74, CFLAR, CHRFAM7A, CHUK, CLEC6A, CLEC7A, CPNE1, CUL1, CX3CL1, CX3CR1, CXXC5, CYLD, DAB2IP, DDX1,
DDX56, DHX15, DHX36, DNAJA3, ECM1, ECT2, EDA, EDA2R, EDAR, ESR1, F2R, F2RL1, FADD, FASLG, FBXW11, FKBP1A, FLNA, FLOT1, FLOT2, GAPDH, GBP7, GJA1, GOLT1B, GPHRA, GPRC5B,
GSTP1, HLA-DRB1, HMOX1, HSPB1, HTR2B, HUWE1, IFIT5, IKBKB, IKBKE, IKBKG, IL1A, IL1B, IL1R1, ILK, INAVA, INS, INSR, IRAK1, IRAK2, IRAK3, IRAK4, IRGM, JMJD8, KLF4, LAMTOR5,
LGALS1, LGALS9, LILRB4, LIMS1, LITAF, LPAR1, LRRC19, LTA, LTB, LTBR, LTF, LURAP1, MALT1, MAP2K5, MAP3K3, MAP3K7, MAPKBP1, MAVS, MIB2, MID2, MIER1, MTDH, MUL1, MYD88, NAMPT,
NDFIP1, NDFIP2, NEK6, NFAT5, NFKBIA, NKIRAS1, NKIRAS2, NLRC3, NLRP12, NLRX1, NOD1, NOD2, NR1D1, NR1H4, NUP62, OPTN, OTUD7B, PARP1, PDPK1, PELI1, PELI2, PER1, PIDD1, PIM2, PINK1,
PLCG2, PLEKHG5, PLK2, PPM1A, PPM1B, PPM1N, PPP5C, PRKCB, PRKD1, PRKN, PRL, PYCARD, PYDC1, RBCK1, RBX1, REL, RELA, RHOA, RHOC, RHOH, RIOK3, RIPK1, RIPK2, RNF31, RORA,
S100A12, S100A13, S100A4, S100B, SBNO1, SECTM1, SHARPIN, SHISA5, SIRPA, SIRT1, SLC20A1, SLC35B2, SLC39A8, SLC44A2, SLCO3A1, SPHK2, SQSTM1, STAT1, STAT3, SUMO4, TAB2, TAB3, TANK, TBK1, TERF2IP,
TFG, TFRC, TGFB1, TGFBR3, TICAM1, TIFA, TIRAP, TLE1, TLR4, TLR6, TLR7, TLR8, TLR9, TMC8, TMED4, TMED7-TICAM2, TMEM101, TMEM106A, TMEM9B, TMSB4X, TNF, TNFAIP3, TNFRSF10B, TNFRSF19, TNFRSF1A,
TNFSF10, TNFSF11, TNFSF14, TNFSF15, TNIP1, TNIP2, TNIP3, TRADD, TRAF1, TRAF3, TRAF3IP2, TRAF4, TRAF5, TRAF6, TREM2, TRIM13, TRIM22, TRIM25, TRIM32, TRIM38, TRIM39, TRIM5, TRIM52, TRIM59, TRIM62,
TRIM8, TSPAN6, UBD, UBE2N, UBE2V1, UFL1, UNC5CL, USP20, USP32, VAPA, VEGFA, WLS, WNT5A, XIAP, ZC3H12A, ZC3HAV1, ZDHHC13, ZDHHC17, ZFAND6, ZMYND11, ZNF675
